# protein kinase A signaling (GO:0010737)

Organism: Danio rerio
Source: FishEnrichr library GO Biological Process GeneRIF Predicted zscore
Set type: genes predicted for the term from their co-expression with genes already linked to it

Genes (82):
- adcy1a (adenylate cyclase 1a)
- aicda (activation induced cytidine deaminase)
- alcamb (activated leukocyte cell adhesion molecule b)
- arnt2 (aryl hydrocarbon receptor nuclear translocator 2)
- asic1a (acid sensing ion channel subunit 1a)
- asic2 (acid sensing ion channel subunit 2)
- atp6v1h (ATPase H+ transporting V1 subunit H)
- axin2 (axin 2 (conductin, axil))
- ccdc28b (coiled-coil domain containing 28B)
- cdk5r1b (cyclin dependent kinase 5, regulatory subunit 1b (p35))
- celf2 (cugbp, Elav-like family member 2)
- cers2b (ceramide synthase 2b)
- cnr1 (cannabinoid receptor 1)
- crb2a (crumbs cell polarity complex component 2a)
- crim1 (cysteine rich transmembrane BMP regulator 1 (chordin-like))
- ctnnb1 (catenin beta 1)
- cxcr2 (C-X-C motif chemokine receptor 2)
- dand5 (DAN domain BMP antagonist family member 5)
- diras1a (DIRAS family GTPase 1a)
- draxina (dorsal inhibitory axon guidance protein a)
- elmo1 (engulfment and cell motility 1 (ced-12 homolog, C. elegans))
- elovl4a (ELOVL fatty acid elongase 4a)
- eml1 (EMAP like 1)
- fat3a (FAT atypical cadherin 3a)
- fosab (Fos proto-oncogene, AP-1 transcription factor subunit b)
- foxo6a (forkhead box O6 a)
- frem2b (FRAS1 related extracellular matrix 2b)
- fscn1a (fascin actin-bundling protein 1a)
- gdnfa (glial cell derived neurotrophic factor a)
- gpr151 (G protein-coupled receptor 151)
- greb1 (growth regulating estrogen receptor binding 1)
- hdac9b (histone deacetylase 9b)
- hoxb1a (homeobox B1a)
- hs2st1a (heparan sulfate 2-O-sulfotransferase 1a)
- hsp70.3 (heat shock cognate 70-kd protein, tandem duplicate 3)
- hsp90aa1.2 (heat shock protein 90 alpha family class A member 1, tandem duplicate 2)
- ifng1r (interferon gamma related)
- irx1b (iroquois homeobox 1b)
- irx3b (iroquois homeobox 3b)
- kif3a (kinesin family member 3A)
- lama1 (laminin subunit alpha 1)
- lamb1a (laminin subunit beta 1a)
- lnx1 (ligand of numb-protein X 1)
- LOC100149700
- mapk8b (mitogen-activated protein kinase 8b)
- msi2b (musashi RNA-binding protein 2b)
- ndr2 (nodal-related 2)
- nkx2.7 (NK2 transcription factor related 7)
- npas4a (neuronal PAS domain protein 4a)
- npas4l (neuronal PAS domain protein 4 like)
- nr5a1a (nuclear receptor subfamily 5, group A, member 1a)
- nsfa (N-ethylmaleimide-sensitive factor a)
- nsmfb (NMDA receptor synaptonuclear signaling and neuronal migration factor b)
- otx2a (orthodenticle homeobox 2a)
- paics (phosphoribosylaminoimidazole carboxylase, phosphoribosylaminoimidazole succinocarboxamide synthetase)
- pax3b (paired box 3b)
- pcdh15a (protocadherin-related 15a)
- ppm1e (protein phosphatase, Mg2+/Mn2+ dependent, 1E)
- pth4 (parathyroid hormone 4)
- rrm2b (ribonucleotide reductase M2 b)
- sema6a (sema domain, transmembrane domain (TM), and cytoplasmic domain, (semaphorin) 6A)
- sema6cb (semaphorin 6Cb)
- sim1a (SIM bHLH transcription factor 1a)
- slc4a1b (solute carrier family 4 member 1b (Diego blood group))
- slit1a (slit homolog 1a (Drosophila))
- slit2 (slit homolog 2 (Drosophila))
- smpd2a (sphingomyelin phosphodiesterase 2a)
- snai1b (snail family zinc finger 1b)
- sox17 (SRY-box transcription factor 17)
- tbx16l (T-box transcription factor 16, like)
- tcf7l2 (transcription factor 7 like 2)
- tgfbi (transforming growth factor, beta-induced)
- tll1 (tolloid-like 1)
- tmem41b (transmembrane protein 41B)
- vegfd (vascular endothelial growth factor D)
- wnt3a (wingless-type MMTV integration site family, member 3A)
- zic1 (zic family member 1 (odd-paired homolog, Drosophila))
- zic2a (zic family member 2 (odd-paired homolog, Drosophila), a)
- zic3 (zic family member 3 heterotaxy 1 (odd-paired homolog, Drosophila))
- zic4 (zic family member 4)
- zmiz2 (zinc finger, MIZ-type containing 2)
- znfl1 (zinc finger-like gene 1)
